Organism: Saccharomyces cerevisiae S288C
Source: Gene Ontology annotations
Aspect: molecular function
Evidence codes: EXP inferred from experiment; IEA electronic annotation

Genes annotated directly (1):
- FRM2 (type II nitroreductase): enables, EXP PMID:22687599; EXP PMID:25864423; IEA

GO term: nitroquinoline-N-oxide reductase [NAD(P)H] activity
Catalysis of the reaction: 4-(hydroxyamino)quinoline N-oxide + 2 NAD(P)+ + H2O = 4-nitroquinoline N-oxide + 2 NAD(P)H + 2 H+.
Identifier: GO:0050465
Parent terms: is a oxidoreductase activity, acting on other nitrogenous compounds as donors, with NAD or NADP as acceptor
